neuronal ceroid lipofuscinosis 10
Homo sapiens, Rat Genome Database disease ontology annotations

A neuronal ceroid lipofuscinosis that has material basis in homozygous or compound heterozygous mutation in the CTSD gene on chromosome 11p15.

Identifier: DOID:0110725
Synonyms: cathepsin D deficiency; Ceroid Lipofuscinosis, Neuronal, Cathepsin D-Deficient; CLN10; congenital neuronal ceroid lipofuscinosis; CTSD-RELATED DISORDER; neuronal ceroid lipofuscinosis due to cathepsin D deficiency
Parent terms: is a autosomal recessive disease; is a neuronal ceroid lipofuscinosis
Evidence codes: EXP inferred from experiment; IAGP association of genotype and phenotype; ISS sequence or structural similarity

Genes annotated directly (1):
- CTSD (cathepsin D): EXP from CTD; IAGP from ClinVar; IAGP from OMIM; 8 more
